negative regulation of keratinocyte differentiation
Homo sapiens, miEAA, miRPathDB GO Biological process mature

microRNAs (3):
- hsa-miR-203a-3p
- hsa-miR-2277-3p
- hsa-miR-6800-5p
